microRNA set: mir-672
Organism: Rattus norvegicus
Source: miEAA, miRBase Family precursor

microRNAs (1):
rno-mir-672
